Organism: Homo sapiens
Source: CellMarker 2.0
Tissue: Endometrium
Condition: normal

Marker genes (3):
- CDH5 (cadherin 5): experiment (PMID 33685511)
- PECAM1 (platelet and endothelial cell adhesion molecule 1): reported as CD31; experiment (PMID 31829938, 33685511)
- VWF (von Willebrand factor): experiment (PMID 33685511)

Cell type: Endothelial cell, Endometrium
Cell Ontology: CL:0000115
Papers: Single cell transcriptional signatures of the human placenta in term and preterm parturition. eLife 2019 (PMID 31829938) | Single-cell transcriptomic analysis of eutopic endometrium and ectopic lesions of adenomyosis. Cell & bioscience 2021 (PMID 33685511)
